Organism: Mus musculus
Source: Gene Ontology annotations
Aspect: biological process
Evidence codes: IBA biological aspect of ancestor; IDA direct assay; IEA electronic annotation; ISO sequence orthology

Genes annotated directly (5):
- Ckb (creatine kinase, brain): involved in, IEA; IBA; ISO
- Ckm (creatine kinase, muscle): acts upstream of or within, IDA PMID:15601660 | involved in, IEA; IBA; ISO
- Ckmt1 (creatine kinase, mitochondrial 1, ubiquitous): involved in, IEA; IBA
- Ckmt2 (creatine kinase, mitochondrial 2): involved in, IEA; IBA
- Rnf7 (ring finger protein 7): acts upstream of or within, ISO

GO term: phosphocreatine biosynthetic process
The chemical reactions and pathways resulting in the formation of phosphocreatine, a phosphagen of creatine which is synthesized and broken down by creatine phosphokinase.
Identifier: GO:0046314
Synonyms: phosphocreatine anabolism; phosphocreatine biosynthesis; phosphocreatine formation; phosphocreatine synthesis
Parent terms: is a phosphocreatine metabolic process; is a phosphagen biosynthetic process
